GO term: GTP diphosphokinase activity
Species: Escherichia coli K-12
Database: Gene Ontology annotations
Description: Catalysis of the reaction: ATP + GTP = AMP + guanosine 3'-diphosphate 5'-triphosphate.
Identifier: GO:0008728
Synonyms: GTP pyrophosphokinase activity
Parent terms: is a diphosphotransferase activity
Aspect: molecular function
Evidence codes: IBA biological aspect of ancestor; IDA direct assay; IEA electronic annotation

Genes annotated directly (2):
- relA (GDP/GTP pyrophosphokinase): enables, IDA PMID:195816; IEA; IBA
- spoT (bifunctional (p)ppGpp synthase/hydrolase SpoT): enables, IEA; IBA
